Organism: Schizosaccharomyces pombe
Source: PomBase single-locus phenotype annotations

Genes whose perturbation gives this phenotype (2):
- bqt4 (integral nuclear inner membrane protein Bqt4): bqt4delta340-363 (partial_amino_acid_deletion, Not assayed or wild type, microscopy) PMID:38825008; bqt4-C369-432 (partial_amino_acid_deletion, Not assayed or wild type, microscopy) PMID:37694715; bqt4delta259-383 (partial_amino_acid_deletion, Not assayed or wild type, microscopy) PMID:38825008; 5 more
- cwh43 (glycosylceramide biosynthesis protein): cwh43-G753R (amino_acid_mutation, Not assayed or wild type, microscopy) PMID:30072439

Phenotype: normal protein localization to nuclear envelope during vegetative growth
A cell phenotype observed in the vegetative growth phase of the life cycle in which the localization of a protein to the nuclear envelope is normal (i.e. indistinguishable from wild type).
Identifier: FYPO:0004887
Synonyms: normal protein localisation to nuclear envelope during vegetative growth
Parent terms: is a normal protein localization to nucleus during vegetative growth; is a normal protein localization to nuclear envelope
